Organism: Homo sapiens
Source: ChEA3, GTEx co-expression library
Content: the 300 genes whose expression follows the factor's most closely across GTEx samples

Co-expressed genes (300):
IFNA13, IFNA6, GPR137B, IFNA2, NEUROG2, SLITRK2, SORCS2, PMP2, POU3F2, LINC00462, CADM4, CLLU1-AS1, TSC22D4, GPR37L1, SOX8, TAFA5, FSCN1, GPC5, PLLP, LINC00158, TTYH1, NIM1K, NKAIN3, MIR155HG, ENTPD2,
PTPRZ1, ADD3, TMPRSS5, MT3, BCAN, SLC2A1, TMOD2, METRN, SMIM29, CABLES1, KIAA0930, AGPAT5, OLFM2, ARHGEF26-AS1, GPM6B, NLGN3, DIPK1C, SOX2, OR2T5, SLC25A48, USP46, SOX10, CLIP2, FMN2, OBI1-AS1,
PAAF1, LRP4, PHLPP1, PSD2, NR2E1, SLC35F1, ETNPPL, QKI, BAALC, RGS20, CTNND2, FGF1, CSTPP1, ERBIN, TRPV3, NTRK2, AQP4, ACSBG1, ACBD7, ENHO, AMZ1, MIR9-1HG, OR2G6, SEPTIN7, MLC1,
FAM181B, TMEM132B, CSPG5, PPP2R2B, EPS15, SMOX, CCR8, HEPACAM, CHL1, GDF1, ZMAT3, NPAS3, BBS2, GABRA2, FAM120C, ENOPH1, KCNJ10, MIR9-2HG, LINC02123, LRRC4C, GAREM2, FBXO2, GPR143, NTSR2, SFXN5,
NDP, MIR3142HG, RHEBL1, MGAT3, NDRG2, DBX2, NEK6, ANKIB1, GABRG1, ALDH7A1, RLBP1, SLC25A18, HMSD, LIX1, BDNF-AS, YWHAE, NKAIN4, LHFPL1, S100B, SLAMF1, BMP7, EBI3, MMD2, NCAM2, LHFPL3,
TUBB2B, FAM171B, OPHN1, PRRG3, CTNNA2, CD80, DLEU7, MFAP3L, ROSSALIND, PDZD2, LHX2, PTPRA, FUT8, SCD5, RAD54B, ASB3, LINC00237, SOX21-AS1, SOX21, AIFM3, SLC6A1, RAP1GDS1, PHACTR3, CST3, CBX5,
CDH20, DYNLL1, CADM2, GOLGA7, ADCY8, PPP2R2C, SLC1A2, C12orf76, RFTN2, OR2T29, ANP32E, LINC01998, SEMA7A, PLEKHB1, GRM3, ARHGEF4, NCAN, KCNIP1, HSPA12A, HMX1, LCTL, SMIM45, GLUD1, KCNMB4, PRODH,
MACROD2, TSPAN33, GPRC5B, EXTL1, ETV3L, DLL3, POU3F1, OR2T34, PON2, HDAC11, BAALC-AS2, TSR2, CDK19, STOX1, CD70, ENO1, OLIG2, OSTM1-AS1, ASPA, CLNK, LMTK1, OMG, ITPK1, PRR7, GAL3ST1,
FN3KRP, UBE2E1, PANTR1, DYNLRB1, UBE2E1-AS1, STON2, ALDOC, CHL1-AS1, PSIP1, EPN2, PRKCA, MAPK8IP1, OLIG1, LMF1, FGFR3, PCDH9, SECISBP2L, GRID1, LINC01608, BMPR1B, RASL10A, FAM107A, SHC4, MEGF10, SHISA7,
NEK1, SEC14L5, GMFB, CIT, ADORA1, C18orf32, LHPP, POU3F3, DCLK2, IL1RAPL1, CRB2, LINC00499, PALM, TMEM229A, MAGI2, PEA15, PLPPR1, ARHGAP19, FOXRED2, LINC01114, PPP1R16B, IL17D, CAHM, EPHB1, ARAP2,
LINC02567, OR2T3, SPTBN1, WNT7A, NUDT3, CLLU1, HHIPL1, SLC39A12, SCOC-AS1, ARHGEF37, FSD1L, FEZ1, DCLK3, TMEM132A, MBOAT2, ELOVL7, MRO, LSAMP, WNT10A, BIRC7, FCER2, SVIP, RAP2A, SESN3, ARNT2,
POLR2F, LINC01732, MCOLN2, MYH15, ATP1A2, LGI1, SYT11, FXYD7, NTM-AS1, ADGRB1, ATP1B2, CNP, LRRTM4, C1QL1, SLC1A3, TNR, SOX9, FOXG1, ADCYAP1R1, CCNI2, DCAKD, NRG3, RAB40B, B4GALNT4, ARL3

Transcription factor: GSX2 (GS homeobox 2)
